Organism: Homo sapiens
Source: MSigDB 2026.2.Hs, GO biological process

Members (6):
- ADRA2A (adrenoceptor alpha 2A)
- ADRA2B (adrenoceptor alpha 2B)
- ADRA2C (adrenoceptor alpha 2C)
- CARTPT (CART prepropeptide)
- GABBR1 (gamma-aminobutyric acid type B receptor subunit 1)
- VIP (vasoactive intestinal peptide)

Gene set: GOBP_EPINEPHRINE_SECRETION
epinephrine secretion
Exact source: GO:0048242
